negative regulation of connective tissue replacement involved in inflammatory response wound healing (GO:1904597)
Rattus norvegicus, miEAA, GO Annotations indirect mature

microRNAs (1):
rno-miR-27a-5p
